Organism: Homo sapiens
Source: Harmonizome dataset GeneRIF Biological Term Annotations
Set type: biological term
Association: gene-biological term associations from literature-supported statements describing functions of genes
Measurement: association by literature curation

Genes (309):
TMED10, FASLG, P2RY1, CXCL8, EGLN2, IL18, GCH1, PLTP, IGF1, PTTG1, WDR83, SLC16A1, IL23A, TDO2, KNG1, SLC22A3, CXCL11, AGTRAP, TCF7L2, PTPN11, ADGRB1, GFAP, YWHAZ, DISC1, FEZ1,
PARP1, NOS2, ACE2, GSK3B, IGSF8, IL6, S100A4, GRM1, NTRK1, CNR1, BRAF, NHERF2, GCK, KCNK3, ABCD1, INPPL1, AKT2, BAG3, GRIN3A, RGCC, ICAM1, CXCR4, SOD1, S100B, ADAR,
HSPB8, MAPK8, FABP7, SOCS3, P2RY4, GLI3, ADRB2, IFNG, TLR3, APLNR, KCNJ10, TLR2, FAAH, TRPC3, ACKR2, TARDBP, TUBB3, HMOX1, CEBPB, CREB3L1, STAT3, TGFB1, F2R, LGALS1, SLC1A3,
GJA1, THBS1, SHH, SERPINE2, F2RL1, IGFBP5, NGFR, GATA6, CXCL9, REST, GRIK5, SCN2A, LAMA1, JUN, NEWENTRY, DNMT1, DKK1, KCNK1, CXCR3, CDH2, AKT1, NFE2L2, SCN1B, HTR2B, APOE,
PTEN, KHDRBS1, IL1A, TNFSF10, NES, CCL2, NTF3, SLC29A4, EGLN1, CNTF, MMP2, CXCL10, ADAM17, ITGB8, ATM, APP, CXCR2, DMD, NDRG4, MMP9, CEBPD, MAP2, RGS2, EPHB3, AKT3,
TNFRSF10B, ITGB4, NCR1, THBS2, EGLN3, FUS, GSTM1, CDKN2A, VCAM1, CEBPG, ESR1, ITGB1, OCLN, CD14, OSM, BCL2L1, NANOG, SLC4A4, PROM1, SLC11A2, WT1, NFKB1, SELENOS, AQP1, CEBPA,
MAP2K6, CHI3L1, TNFRSF10A, GRIN2A, NFKBIA, VLDLR, HIF1A, GCKR, COL18A1, MYC, MAPK3, TNFRSF10C, ADARB1, PLAT, EPHA4, ADD1, CCR2, MAGI3, KCNIP3, LRG1, TMED2, GDNF, HNRNPK, HNRNPU, AKR1C2,
EGR1, ITGA6, TNFRSF10D, MPO, CYP2A6, H2AX, PTGES, HRAS, SFN, TJP1, CCL5, S1PR1, PSMD4, SERPINE1, PTGS2, HTR2C, TGFBI, CYP2C9, HSD17B10, CD2, PDE4B, ADORA1, BDNF, VEGFA, ATR,
PTK2B, CTNNB1, NDOR1, NHEJ1, KCNK9, PINK1, MIF, NR1H2, TGM2, SYNM, S1PR3, FGF2, TNC, APEX1, ELAVL1, CNR2, XCL1, LCN2, DNMT3A, SNCA, EGFR, EPOR, GABRA1, CAV1, IRF3,
ATP1B1, AQP4, CCR5, IL6ST, ESR2, ADK, TRPC4, SCN5A, XRCC4, ACKR3, MLC1, MAPT, HTT, TNFRSF19, VIM, AGT, CCNC, KLF4, BMI1, CCN2, PADI2, GJC2, TIMP1, IL10, C3,
SLC1A2, PLA2G4A, AKAP12, RB1CC1, LAMC1, CD47, ACE, CD38, NTRK2, CACNA1C, SERPINA3, EFEMP1, CCNT1, CX3CL1, IL7, NFIX, GRM3, NDFIP1, AKR1C1, GNRH1, MDK, UTS2R, NOTCH1, FAS, PLG,
GLUD2, PRSS3, IDH1, MAPK14, PTTG1IP, GPX1, ADIPOQ, APOA1, CHRNA7, NF1, TRPV4, EIF2B5, CXCL16, EPHA6, PIK3R1, IL1B, SLC1A5, MIR146A, HNRNPA1, KDR, KLK1, LINGO1, SYPL2, HNRNPR, SLC38A6,
CXCL1, MECP2, F12, NLRP3, MZF1, SLC38A1, AKR1C3, TNF, GALNT13

Set: astrocytes
